# FOXF2

Organism: Homo sapiens
Source: miEAA, miRTarBase mature

microRNAs (15):
hsa-miR-124-3p, hsa-miR-8485, hsa-miR-4288, hsa-miR-346, hsa-miR-1231, hsa-miR-632, hsa-miR-519a-3p, hsa-miR-335-3p, hsa-miR-182-5p, hsa-miR-3920, hsa-miR-377-3p, hsa-miR-3140-3p, hsa-miR-1228-3p, hsa-miR-26b-5p, hsa-miR-3620-3p
